Cell type: Central memory CD8+ T cell, Spleen, Colon Cancer
Species: Mus musculus
Database: CellMarker 2.0
Cell Ontology: CL:0000907
Papers: Conditional Deletion of Pdcd1 Identifies the Cell-Intrinsic Action of PD-1 on Functional CD8 T Cell Subsets for Antitumor Efficacy. Frontiers in immunology 2021 (PMID 34912335)
Tissue: Spleen
Condition: Colon Cancer

Marker genes (4):
- Cd8a (CD8 subunit alpha): experiment (PMID 34912335)
- Ikzf2 (IKAROS family zinc finger 2): reported as Helios; experiment (PMID 34912335)
- NKG2ACE: experiment (PMID 34912335)
- Cd69 (CD69 antigen): experiment (PMID 34912335)
